mmu-miR-338-5p
Mus musculus, RegNetwork

Targets (519):
1700016H13Rik, 4930453N24Rik, 4930523C07Rik, 4933409K07Rik, 9330159F19Rik, Abhd18, Abi1, Abtb2, Acsl6, Adam21, Adam23, Adcyap1, Adm, Ahcyl2, Ahr, Aldh1a2, Amotl1, Angpt1, Ankrd12, Apba1, Arf6, Arfgap3, Arhgap20, Arhgap21, Arhgap5,
Arhgef7, Arid1b, Arid4b, Arih1, Atf1, Atp11a, Atp11c, Atp2c1, Atp6ap2, Atp6v1a, Atp6v1c1, Atrnl1, Atrx, Azin1, B4galt6, Bahcc1, Baz2b, Bbs5, Bbx, BC057022, Bcl11b, Bet1, Bex2, Bicd2, Bmper,
Bnip2, Bnip3l, Boc, Braf, Brd1, Bri3bp, Btg3, Cacnb4, Cacybp, Cadm2, Cald1, Calm2, Calm3, Camta1, Caprin2, Casp3, Cav2, Ccdc122, Ccdc181, Ccn2, Ccndbp1, Ccnt2, Cd2ap, Cd86, Cd9,
Cd96, Cdh12, Cdh8, Cdyl2, Celf2, Cep112, Cep15, Cept1, Chmp2b, Cirbp, Cks1b, Clic4, Cltc, Clxn, Cnr1, Cntn4, Cntnap3, Col7a1, Cpeb3, Cramp1, Creb1, Creb3l1, Crebrf, Crk, Csnk1g1,
Csnk2a1, Ctdspl2, Ctla4, Ctsf, Cul2, Cul3, Cxxc4, D430041D05Rik, Daam2, Dach1, Dagla, Dazap1, Dazl, Dbndd2, Dclre1b, Dctn6, Dcun1d4, Ddx3y, Ddx46, Ddx5, Defb29, Dgkg, Dhx40, Dhx9, Dlk1,
Dll1, Dmd, Dnaaf6, Dnajc6, Dnmt3a, Dock3, Dsg1b, Dusp6, Dvl1, Dync1i2, Dynlt2b, Dyrk1a, Ebf3, Eid2, Eif4a2, Elavl4, Eomes, Ep300, Epha7, Erbin, Erc1, Errfi1, Esrp1, Esrrg, Ets1,
Ets2, Faim, Fam135a, Fam174a, Fap, Fasl, Fbxl13, Fbxo11, Fbxo45, Fbxw17, Fgf7, Fli1, Flicr, Fmnl2, Foxd1, Foxp2, Frmd4b, Frs2, Fzd7, Gabpb1, Gas2, Gas5, Gata2, Gata3, Gcnt2,
Gcnt3, Gdpd2, Glyr1, Gm11992, Gm7334, Golim4, Golt1b, Gosr1, Gpr101, Gria2, Gria4, Grm5, Gsdmc2, Gtpbp2, H3f3b, Hdac9, Hecw1, Hif1a, Hmgb3, Hmgn2, Hnrnpab, Hnrnpll, Hnrnpul2, Hormad1, Hoxa10,
Hoxa4, Hoxa5, Hprt1, Hs6st2, Hsd3b1, Hspa5, Htr2a, Ibtk, Id1, Id4, Ikzf1, Ikzf5, Il12a, Il19, Impact, Ing5, Ints13, Itga6, Itgb1bp2, Jmjd1c, Kap, Kat2b, Kcnmb1, Kcnmb2, Kdm2a,
Kdm5b, Kdm5c, Kif18a, Kir3dl2, Klf11, Klf2, Klhl29, Kmt2b, Kmt2c, Kpnb1, Krt23, Ky, Lamp3, Lats1, Lcn10, Lcor, Lcorl, Ldaf1, Ldb2, Leap2, Lfng, Lhx9, Lrif1, Lrp1, Lrrc4,
Lrrc4c, Macf1, Maco1, Mafb, Mageh1, Maob, Map3k10, Mapk9, Marchf6, Mark1, Mbnl2, Med13, Mfap5, Mff, Mindy3, Mipol1, Mmp1a, Msi2, Mstn, Mtch2, Mtf2, Mtmr12, Mtpn, Mycn, Myf6,
Myt1l, Nck2, Nckap1l, Ncoa2, Ncoa3, Ndnf, Nedd1, Nek7, Nell2, Nf1, Nfia, Nfyb, Nipal4, Nkrf, Nkx2-2, Nlgn2, Nnat, Notum, Npas4, Npepps, Nptx1, Nr1d1, Nsf, Ntaq1, Ntf3,
Numbl, Nxf1, Oog3, Osbpl8, Osr2, Pabir2, Pafah1b1, Paip2, Pak4, Pan3, Patl1, Pcdh10, Pcdh17, Pcdh20, Pde10a, Pde4b, Pde4d, Peli1, Per1, Pex7, Pfdn4, Phip, Pi4k2b, Pias2, Pik3r5,
Platr28, Plaur, Plekha3, Plppr4, Pnisr, Polr2g, Polr3d, Pparg, Ppp1r3c, Ppp1r9a, Ppp2r5a, Ppp3ca, Ppp4r1, Ppp4r2, Ppp6r3, Prickle1, Pros1, Ptf1a, Ptgs1, Ptma, Ptpdc1, Ptpn12, Ptpn2, Ptpn20, Ptx3,
Pum1, Qpct, R3hdm1, R3hdm2, Rab1, Rab28, Rab6b, Rab9, Rabgap1, Rabgap1l, Rad21, Rassf8, Rb1cc1, Rbbp7, Rbfox1, Rbm27, Rc3h2, Rcor3, Rexo5, Rheb, Rictor, Rlf, Rnd3, Rnf138, Rnf152,
Rnf180, Rnf19b, Rnf44, Rp1, Rps6ka2, Rragb, Rsbn1, Runx1, S100a10, Safb, Samd4, Samsn1, Satb2, Sbno1, Scml2, Scube2, Sec24a, Sec24d, Selenoi, Sema6a, Senp7, Septin7, Sertad2, Sf3b1, Sgms1,
Sh2d1a, Sh3bgrl2, Sh3gl2, Sh3rf1, Shoc2, Sim1, Sirt1, Slc17a1, Slc22a16, Slc23a2, Slc25a20, Slc25a51, Slc48a1, Slc4a10, Slc8a1, Slfn4, Slit3, Slk, Smad5, Smarca2, Snca, Snrk, Snx25, Son, Sos2,
Sox6, Sp2, Sp3, Spag1, Sparcl1, Sphkap, Spink10, Spout1, Spry2, Spry4, Spsb3, Sptbn1, Srgap2, Srsf10, Srsf4, Ss18l1, Sst, St18, Stag2, Stim2, Strbp, Syncrip, Sypl1, Syt1, Syvn1,
Tac1, Taf3, Taf4, Taf6, Tanc2, Taok1, Tardbp, Tasor, Tbx2, Tec, Tet3, Tfg, Tgfbr1, Timp3, Tlk1, Tm4sf4, Tmeff1, Tmem41b, Tmod2, Tnc, Tob1, Tra2b, Traf3, Trim33, Tsc22d2,
Tshz1, Tshz3, Tspan7, Ttbk2, Tut4, Tvp23b, U2surp, Ube2l3, Ubl3, Ulk2, Usp25, Usp4, Usp6nl, Ust, Vegfc, Vma21, Vrk1, Wasf1, Wasl, Wdfy3, Wdr47, Wif1, Yes1, Ythdf1, Ythdf3,
Ywhae, Yy1, Zc3h18, Zc3h6, Zdhhc17, Zdhhc20, Zeb2, Zfand4, Zfhx4, Zfp36l2, Zfp462, Zfp507, Zfp521, Zfp672, Zfp711, Zfx, Zic2, Zmym3, Zzef1
